# ZNF354A

Organism: Homo sapiens
Source: Enrichr library BioPlex 2017
Set type: proteins that physically interact with the named protein or belong to its complex
Resource: http://bioplex.hms.harvard.edu/

Genes (10):
RPL30, TRIM28, MECP2, ZNF71, RPL28, GPATCH4, PPAN, H1-4, ZC3HAV1, ZNF331
